Organism: Homo sapiens
Source: Enrichr library Rummagene transcription factors
Set type: gene sets mined from supplementary tables of open-access papers
Resource: https://rummagene.com/

Genes (12):
- CREBRF (CREB3 regulatory factor)
- DUSP8 (dual specificity phosphatase 8)
- EPB41 (erythrocyte membrane protein band 4.1)
- HMGA2 (high mobility group AT-hook 2)
- HPRT1 (hypoxanthine phosphoribosyltransferase 1)
- LIMA1 (LIM domain and actin binding 1)
- LUZP1 (leucine zipper protein 1)
- NKX3-2 (NK3 homeobox 2)
- TACC1 (transforming acidic coiled-coil containing protein 1)
- TMCC1 (transmembrane and coiled-coil domain family 1)
- VANGL1 (VANGL planar cell polarity protein 1)
- ZFP91 (ZFP91 zinc finger protein, atypical E3 ubiquitin ligase)

Gene list: PMC3369932-pgen.1002751.s015.pdf-0-HLF HLF
Study: PMC3369932
